Organism: Macaca mulatta
Source: Gene Ontology annotations
Aspect: cellular component
Evidence codes: IEA electronic annotation

Genes annotated directly (3):
- RHO (rhodopsin): is active in, IEA
- PDE6B (phosphodiesterase 6B): is active in, IEA
- PDE6A (phosphodiesterase 6A): is active in, IEA

GO term: rod photoreceptor disc membrane
Stack of disc membranes located inside a rod photoreceptor outer segment, and containing densely packed molecules of rhodopsin photoreceptor proteins that traverse the lipid bilayer. It is thought that rod disc membranes arise as evaginations of the ciliary membrane near the base of the outer segment, which then become completely separated from the ciliary membrane, during the development of the rod outer segment.
Identifier: GO:0120202
Parent terms: is a cytoplasmic vesicle membrane; is a photoreceptor disc membrane
Child terms with annotated genes: rod photoreceptor phosphodiesterase 6 complex (2)
